Organism: Homo sapiens
Source: Rat Genome Database disease ontology annotations
Evidence codes: IAGP association of genotype and phenotype

Genes annotated directly (6):
- PC (pyruvate carboxylase): IAGP from ClinVar PMID:12112657
- CLTRN (collectrin, amino acid transport regulator): IAGP from ClinVar
- ATP7A (ATPase copper transporting alpha): IAGP from ClinVar PMID:18414213
- GATM (glycine amidinotransferase): IAGP from ClinVar PMID:25741868
- KMT2B (lysine methyltransferase 2B): IAGP from ClinVar PMID:25741868
- CLCN5 (Cl-/H+ antiporter 5): IAGP from ClinVar PMID:22876375

Further genes annotated to more specific terms (10):
- BCS1L (BCS1 ubiquinol-cytochrome c reductase complex chaperone)
- CAMKMT (calmodulin-lysine N-methyltransferase)
- CENPF (centromere protein F)
- MT-TS1 (mitochondrially encoded tRNA serine 1 (UCN))
- PPM1B (protein phosphatase, Mg2+/Mn2+ dependent 1B)
- PREPL (prolyl endopeptidase like)
- SLC1A1 (solute carrier family 1 member 1)
- SLC3A1 (solute carrier family 3 member 1)
- SLC6A19 (solute carrier family 6 member 19)
- SLC7A9 (solute carrier family 7 member 9)

Disease: Renal Aminoacidurias
A group of inherited kidney disorders characterized by the abnormally elevated levels of AMINO ACIDS in URINE. Genetic mutations of transport proteins result in the defective reabsorption of free amino acids at the PROXIMAL RENAL TUBULES. Renal aminoaciduria are classified by the specific amino acid or acids involved.
Identifier: DOID:9002207
Synonyms: AMINOACIDURIA; Renal Aminoaciduria
Parent terms: is a renal tubular transport disease
Child terms with annotated genes: dicarboxylic aminoaciduria (1); GRACILE syndrome (2); Hartnup disease (1); cystinuria (6)
